Schwann cell differentiation
Mus musculus, Gene Ontology annotations

The process in which a relatively unspecialized cell acquires the specialized features of a Schwann cell. Schwann cells are found in the peripheral nervous system, where they insulate neurons and axons, and regulate the environment in which neurons function.

Identifier: GO:0014037
Parent terms: is a glial cell differentiation; part of peripheral nervous system development
Child terms with annotated genes: Schwann cell development (47)
Aspect: biological process
Evidence codes: IEA electronic annotation; IGI genetic interaction; IMP mutant phenotype; ISO sequence orthology; ISS sequence or structural similarity

Genes annotated directly (11):
- Adam22 (a disintegrin and metallopeptidase domain 22): acts upstream of or within, IMP PMID:15876356
- Adgrg6 (adhesion G protein-coupled receptor G6): involved in, IMP PMID:27927955; IEA; ISO
- Dag1 (dystroglycan 1): involved in, IEA
- Egr2 (early growth response 2): acts upstream of or within, IMP PMID:16136673; IMP PMID:20427655 | involved in, IMP PMID:7935840
- Erbb3 (erb-b2 receptor tyrosine kinase 3): acts upstream of or within, IMP (occurs in nervous system; results in acquisition of features of myelinating Schwann cell) PMID:9338783
- Gpc1 (glypican 1): involved in, ISS; ISO
- Lama2 (laminin, alpha 2): involved in, IEA
- Nab1 (Ngfi-A binding protein 1): acts upstream of or within, IGI with Nab2 PMID:16136673 | involved in, IEA
- Nab2 (Ngfi-A binding protein 2): acts upstream of or within, IGI with Nab1 PMID:16136673 | involved in, IEA
- Nf1 (neurofibromin 1): involved in, IEA
- Pmp22 (peripheral myelin protein 22): acts upstream of or within, IMP PMID:14627652; IMP PMID:15748170; IMP PMID:25150498; IMP PMID:28108290

Further genes annotated to more specific terms (41):
Ppp3r1, Mapk1, Ilk, Dicer1, Arhgef10, Nrg1, Col6a1, Fa2h, Med12, Ntrk2, Raf1, Pou3f2, Lamb2, Ski, Itgb4, Pard3, Pou3f1, Map2k2, Prx, Lgi4, Pi4ka, Cdk5, Erbb2, Ncmap, Sos1,
Sh3tc2, Myoc, Ntrk3, Akt2, Slc25a46, Ndrg1, Sod1, Sirt2, Hras, Mapk3, Cntnap1, Pals1, Grb2, Akt1, Map2k1, Plec
